Organism: Mus musculus (genes given as human orthologs)
Source: Harmonizome dataset ChEA Transcription Factor Binding Site Profiles
Set type: transcription factor binding site profile
Association: gene-transcription factor binding site profile associations from low-throughput or high-throughput transcription factor functional studies
Measurement: association by data aggregation

Genes (1877):
KLHDC4, SCO2, GSAP, RPS9, USP4, RBM22, PSMG4, DDHD2, ZNF341, PLEKHA3, SLFN12, WAPL, LYAR, NSRP1, DNAJB1, HMGN2, IQCK, NDUFAF5, SPN, PNRC2, EXOSC10, CDK13, DIS3L2, MRPL20, BLOC1S2,
TMEM87A, TRAPPC4, TXNL1, YWHAB, LAMC1, SEC16A, VRK1, CATSPER2, CYB5R1, ECI1, SPTY2D1, UBE2S, RBM26, KIF3B, TATDN2, GIPC1, GPATCH3, PEX2, NDC80, TMEM192, CC2D1A, DOK1, GNPAT, ACAT2, TRAPPC10,
RBSN, CARF, YWHAG, PAXBP1, FBXL9P, HACD2, SETD3, DUS4L, CUL2, USP24, DDX55, PPP2R2D, NCF2, FAM217B, CRY1, RNF115, PGM2, DNAJC25, SPTAN1, PTPRJ, TMEM127, VPS54, THAP6, STXBP3, PLCB1,
EEF1A1, EIF4G2, CHMP5, AARSD1, TSSK6, DUSP5, YIPF6, MRPL16, EIF4E2, SLC15A4, FUS, ARPC2, DYNLRB2, ZFR, MRPL53, ZNF266, ANKFY1, SPTLC1, TMCC2, YEATS4, THG1L, APIP, ANKRD11, CKS2, SIAH1,
CDC16, FAM227A, YWHAH, SUPT5H, TTC14, RPS27, CHERP, PHKA2, FDX2, NUP50, CD46, ACOX1, NSL1, H2AZ2, MIF4GD, MAN2B2, NOL7, TMEM116, GLUD1, TGS1, TMEM42, TRA2B, PPP2R2A, SH2B1, ZSCAN22,
TIMMDC1, ABCA1, UBA6, AKAP9, MIR142, TRMT1L, CAMK2D, MDN1, BTBD8, TRDMT1, DCP1A, CHAC1, IL4I1, FAM234A, LRRC40, FDXACB1, SLC61A1, LOC81691, MAPK7, CEP83, JMY, SRSF6, NOP56, PSMB8, VMP1,
STK36, BRAT1, PPIL4, RNF7, HSP90AA1, SLBP, AKAP8, CLN5, ZBTB5, TRMT6, WDR25, EIF1AD, RNMT, BTAF1, APMAP, HINT2, MAVS, AGTRAP, UBXN2A, MATCAP2, NPM3, KLHL9, LYSMD3, VDAC1, NDUFS1,
PLEKHF2, MTX1, ZC2HC1A, TSPO, NFU1, MTMR10, COPRS, ESPL1, MICALL1, TSSC4, SLC16A6, CEP85, EML4, DXO, STX17, CSNK2A2, ADD1, PTPN11, HERC1, FRAT2, CWC25, TNIP2, TBC1D15, C12orf57, MCMBP,
ZNF622, PDCD11, M6PR, PRKN, C15orf61, PREB, R3HDM4, RRAGD, ZNF276, NDUFV2, SELENOP, TIMCC, VPS25, ORC5, OAS2, LPCAT3, CYTH2, ARF1, USP25, WDR41, MDH2, COG5, POMP, VKORC1, YTHDC2,
POC1A, MRPL58, HDAC5, TRMT10C, ARL5A, PPIE, GNPDA2, BYSL, EZH2, RNF25, YTHDC1, ITGA8, SPMAP2L, TSLIG2, PTGES3, VPS37A, HEMK1, SMAD2, DCAF17, MZT1, AFG3L1P, B3GNT2, RC3H2, SS18L1, TRIB1,
TMEM242, DYRK2, PGAP6, RBM33, DCTN5, MED27, CCNDBP1, RAD1, PRMT2, TRIP13, ZMIZ2, TMED4, CLASP1, WDHD1, MRPL11, ZNF383, TACC1, EXOSC6, SRPRB, ITPKC, SMARCA4, ITFG2, ARFRP1, TMEM203, NDUFAF6,
UBN1, PYROXD2, MTCH2, COG4, ZFR2, SMAP1, BAZ1B, GTF3C2, WDR36, GOSR2, NDUFS7, RNFT1, EPB41L1, ENTPD4, OSBPL7, PRMT3, PSTPIP1, SLC49A4, AIMP1, HPS1, PHF20, RAPGEF6, MVB12B, GLCCI1, THUMPD2,
PRXL2A, TMEM147, DNTTIP1, SMG1, EIF2AK1, KAT7, LZTR1, SLC25A26, SMYD5, EIF3D, ZCCHC9, KAT5, PCNP, CLNS1A, HNRNPA2B1, AGGF1, RWDD1, VPS26B, CC2D1B, ZNF780B, LYSET, ZMYM4, NT5DC1, GSTO2, NDUFC1,
ARC, KDM5A, TXNDC17, EXOC5, POLR1C, CCDC66, NOL10, YME1L1, DPH6, TNKS2, ALAS1, HARS2, DNAAF4, PNPLA8, CNKSR3, COG8, OTUB1, MRPL21, DOCK5, TACO1, KNL1, PIGH, CCDC171, OGA, HBP1,
SLAIN2, ANKRD10, MARS1, CAND1, CDK16, KLHL27, OPA3, LCA5L, PSME3, ARGLU1, LYPLA1, ZBTB24, AATF, GTF3A, CCNT1, NFE2L1, LONP1, RELA, DDX60, PSMB7, SCFD1, REV1, AGFG1, BOD1, ZNF830,
MED8, SYNJ1, PAN2, PTPRE, RPL26, ADISSP, NOSIP, AKAP10, TCF4, RPS23, HSPA4L, DUS2, OMA1, MRPS30, EIF3M, WARS2, RPS21, DNAJA4, UQCC2, RPL28, RANBP2, EEF1D, RNF170, SIRT6, COMMD2,
PACS1, RHEB, EBI3, NUP133, PSMC5, PHF8, TUBGCP3, MBLAC2, TENT4B, JAGN1, ABCD3, NOC3L, ZFYVE16, IFT52, MED14, PLAA, CIAO3, GNG5, VPS16, METTL3, INTS15, SLC26A2, RB1CC1, NAA38, NAXD,
STARD4, RING1, ARFIP2, ATP6V1D, WWP1, LRRC57, SLC25A1, SDHAF4, PRPSAP1, TMEM109, SNX7, PATL1, YRDC, CHTOP, CCDC15, FKRP, BASP1, PTGR2, TRADD, VTA1, KIAA0040, LRP6, MFAP3, CHPF2, USP36,
WAC, MTIF2, TXLNB, PRPF3, NUP188, KREMEN1, PABIR1, ARL2BP, CCAR2, SLC50A1, CDKL2, CEP55, MEA1, PIK3R4, RPL18A, TRIM65, GPSM2, TMEM165, ACP1, DSN1, DCAF10, ZFC3H1, TMEM64, DPH3, DELE1,
LYRM1, TOX4, ZFP14, ZNF446, CACTIN, CANT1, CTNNA1, ACTN4, INTS7, MMAA, IL10RB, RASGRP1, RPL15, DDX20, USP15, PALB2, MGAT2, DBR1, ZUP1, TAP1, N4BP2, TENT2, PHACTR2, TBC1D2, DENND10,
LRMDA, CHMP2B, MRM3, WDR62, ASB7, C16orf90, TYW5, MTDH, MRPS33, ZNF516, ABCD4, POLR3K, MPV17, PARPBP, NPRL2, NUP35, AP3D1, NSUN2, MARVELD3, SLC20A2, ZSCAN26, TP53INP2, FDXR, ZC3H3, PARS2,
FAF1, RBM43, STAG3, SCYL3, MICU2, FUT4, NBAS, SCCPDH, TCF3, FLCN, BRAP, FASTKD2, LRIG2, CSF2RBP1, SMNDC1, EEF1E1, RTL8B, ETFA, FKBP3, USP47, ZNF761, RAC2, NAB1, ANXA2, SQOR,
AP1G1, NMRAL1, PAK1IP1, TPGS1, PELP1, VIPAS39, CEP350, RPAP1, CIDEA, TMEM167A, MLH3, TRIB3, LRRC58, CENPN, KNOP1, NSMCE1, UBQLN1, ZBTB43, LACC1, CETN3, BBIP1, TPK1, PTTG1IP, MAPK8, MCM3,
THUMPD1, ARPC4, PLCG2, AVL9, FAM91A1, MLF2, MLST8, IGHMBP2, PAN3, CLUH, RRN3, MTA3, DNAJC19, DPP8, FXR2, FOXP4, MAF1, SDHD, SKAP2, MED17, RPL14, USB1, RABL3, SREBF1, PIGM,
CENPK, SHC1, UBE4A, STX2, ZNF511, FYRD1, MIER2, MRPL57, ARFGAP3, TMEM258, ARL2, RNF123, XRCC4, C18orf32, BRD4, VMA12, LARP7, SLC30A7, UBR4, CUTC, OGFR, ALDH2, ATRIP, BUD31, CRKL,
P3H1, IPO9, NGRN, EDC4, INTS10, HPRT1, UBE2Q2, BET1, HNRNPUL1, NCK1, HOOK3, FBXO42, CEP68, WDR74, SPECC1L, NAA15, UBE3B, ZFYVE19, MYL6, PMAIP1, KPTN, RUFY1, HIF1AN, KIF3C, ZNF546,
COA6, MAP3K7, UQCRC2, MRPL52, TMED8, TPT1, UBE2D3, GTF2H1, MANBAL, SUDS3, KRIT1, BSCL2, MAD2L1, CBLL1, INIP, EFCAB7, CIAO2A, ME1, ZNF676, BCL2L2, GPN1, PDP2, YWHAQ, SMYD3, RBM4B,
RHOT1, FLOT2, ATP13A1, SEC31A, NME2, CSRNP2, GGA3, GCFC2, BCL2L13, DDX46, CCNG1, NPRL3, TMEM41B, APBB1, TAF1D, ATRN, LRTOMT, SUPT6H, PHKA1, SLC25A20, PTP4A1, PSMG3, ENDOV, RECQL, SNHG12,
GORAB, ACBD3, XTBD1, F8A1, TTL, PRPF6, PRDM11, COPS5, ITM2B, RIPPLY3, KLHL26, TOP2B, NDUFB2, AFG2A, HDDC2, UQCRFS1, ELOC, SLC22A15, CSTPP1, RBPMS, RIN3, GADD45GIP1, ARHGAP17, CDC42SE2, CTNND1,
MTRR, NUDT3, STX18, UBE3A, GOLGA1, IL17RB, TMEM9B, CARD19, MOB2, RAC1, ZSWIM7, D2HGDH, TNRC6C, TIMM10B, PTBP3, UBA2, HOMER3, ETS2, FBXL12, CEP15, TRMO, MOB4, IQCB1, FNIP2, CUL1,
DFFB, PRR14L, DARS2, BACH1, KLHDC3, TRIM35, NAA30, SCPEP1, POLD3, PIK3C2A, EPG5, FAM219A, FASTKD4, C8orf76, ZNF35, TSPAN5, PLK2, ATP5MK, ZNF253, RFC3, EIF2B4, STAT2, BCKDHA, DOCK2, TPR,
G2E3, CEP78, NUTF2, PSMB4, PTK2, LRRC8C, SLCO3A1, CDC37L1, AUH, DDX39B, TMEM170B, SPDYA, POGLUT1, PRADC1, C1orf21, MAFF, MIS12, MRPL15, SNHG9, ZER1, CLPTM1L, FAM222B, DYNLT4, ST13, SMAD4,
RNF114, BCLAF1, GET4, DHODH, RHOA, BOP1, PEX3, BDP1, TTC19, METTL6, TIMM9, RER1, MAP3K3, NSF, GMCL1, YIPF3, IDH1, SLC7A11, EFTUD2, OXR1, DSTN, DMAC1, RAD52, RAD54B, GRWD1,
GNAI3, POLD2, SIPA1L1, GFM2, SSX2IP, TXNDC15, DENND6A, DDX49, PPP2R5E, PPIL2, ZNF669, ZDHHC1, DGLUCY, ADGRG6, S100PBP, PTS, RAB1B, TSG101, POLDIP2, GPR107, MTHFR, METTL16, COXFA4, CLK4, ZNF770,
BANF1, STAM, SDHAF3, KATNIP, CDK5RAP2, CABYR, PLEKHM3, GSTM4, FAM151B, ZDHHC20, COA7, ST3GAL6, MCPH1, SH3BP5L, MRPL1, NAGLU, MPST, IRAK1BP1, SNRNP70, USP5, VAMP1, SLC36A4, HTATSF1, ACOT7, ZGRF1,
NMT2, ZMYM1, ZC3H13, ZKSCAN8, TUBGCP2, SHISA5, ANKLE2, PHRF1, H4C14, SLC9A8, ABI2, ILF3, C17orf75, TOMM70, EBAG9, SMIM7, TMTC4, NSMCE2, POLQ, TRAPPC6B, MED11, TAF12, STPG2, USP21, WDFY3,
GATM, CEBPG, SLC12A7, OXNAD1, NPL, PIGC, GGNBP2, IDH2, SLC29A3, SMPD1, ATG10, MAP4K1, ILKAP, VPS52, ACBD6, TSEN2, TIAL1, HAPSTR1, ZNF22, SSNA1, ABCC4, CCDC43, ZDHHC3, PHYKPL, LMTK2,
ARF6, DLST, ANAPC4, TMEM59, SARAF, MTX3, SLC35B1, CTNS, HSF1, DHX40, CSE1L, ATP5ME, CLCN3, FBXO11, KLHDC2, ASB3, FKBP8, ESF1, RARS2, ITPA, B3GALT6, SS18, KANSL3, NRDE2, E2F4,
GRHPR, ARPC1A, SUGP1, TSLIG3C, CCNF, NOP53, GEN1, KHK, PQBP1, CENPF, NR1D2, ZC3HC1, UBXN6, RAB31, TOMM7, TEFM, SRSF11, TMX1, DTX4, DRG2, MEIS1, MRPL43, POGK, ARMC6, LPCAT1,
PPHLN1, CAPN10, CCNC, ASCC1, ATP5MG, NCSTN, DDX6, PRPSAP2, SERAC1, ABCF2, DNAJC8, ZNF784, DDX17, SGO1, CALM3, ARMC7, SAR1B, WDR33, METTL25, SECISBP2, CD37, PSMD7, RAB24, SNRPG, CPNE2,
TMEM219, PPP2R3A, UBE2G2, CHKA, PET117, C2orf76, DAND5, STK38L, TPD52, DDX21, HNRNPA3, TUSC3, SESTD1, EMC4, GBA2, PRDX1, TUBGCP5, THRAP3, LCORL, MRPL39, ODR4, NFRKB, QNG1, CALM2, PIM3,
KAT8, CD164, HBS1L, TMF1, ATP13A3, CEP95, C3orf70, SLF2, SURF6, CLOCK, CYCS, SNRNP200, ECHS1, C1orf74, ZC3H4, NEURL2, SMIM13, PPT1, ZPBP2, RAB13, PIGT, MON1A, MIS18A, TIMM29, NDFIP1,
TM2D3, C7orf25, FLT3LG, KDM7A, SPCS2, THEM4, PSMD3, TIMM8B, POT1, RPL29, RBM25, AP3B1, PI4K2A, ATP5MC3, HNRNPA1, TMED1, SKA3, VPS13B, PRRC2A, RPL9, KIAA0513, LETMD1, PSMA2, SMCHD1, UBE2R2,
MYO6, SLC38A6, PYROXD1, MAP4K3, WDR19, POLR1F, COG1, PCIF1, METTL8, USP1, NUP37, SLC25A12, GTPBP3, RABGGTB, TNPO3, RPS6KA5, TM9SF2, HSPD1, PDCD2, VAC14, DYM, KLC1, MTERF3, VPS29, VPS35,
VCF1, NDUFB6, LUC7L2, TMEM184C, WARS1, NFS1, LATS1, CTSO, SPG7, TEC, COQ10B, EPB41L2, CSNK2A1, VTI1B, CTR9, NUDT16, LEPROTL1, RBBP4, PTCD1, RPL6, PPP1R10, GOLT1B, KRCC1, HLA-A, SAP18,
HSPA4, MAPKBP1, NDUFB5, RALGAPB, LYRM2, SNORD55, PTPN7, MTHFSD, MEGF8, GALNT11, GLUL, TXN, HNRNPL, RPL37, HYOU1, YJU2B, PAICS, NUP153, SDF2, PRELID3B, MAGOHB, VDAC2, NCOA7, RTF1, PKMYT1,
U2SURP, RPS6, SYNJ2BP, ACER2, GABPA, AGBL5, EID1, DNAJC2, TSPAN4, POLR2I, COG3, ZNF438, EMC9, MIER1, MOCOS, CCDC127, SPRING1, CWF19L1, IRF1, RABL2A, SPATA7, GOT1, ZFAND2B, DHX30, ALOX5AP,
ACAT1, ATP10A, IER3IP1, PRPF4, EEF2KMT, SBF1, C18orf54, BICD2, EXD1, TATDN3, POLR2G, BBS2, UTP3, OXLD1, CISH, TBC1D10A, VPS9D1, DTWD2, RPRD1B, FBXW2, HNRNPC, FANCL, TRIM14, CFAP20, SFSWAP,
FAM114A2, TYMS, FRG1, ZNF790, PSMB1, COPB2, ACAD8, FLII, ABCE1, ANKS1A, RAB33B, CAMLG, NUP205, FZD4, ULK2, SNORA78, DNAAF10, PSMG2, FBXL8, FBXO45, TPX2, GSPT1, HPS3, ATP8A1, RPF1,
SCAF8, RAB29, RACK1, VPS33A, OAT, PTCD3, RABEP2, TSC1, CMTM6, RBM8A, ALG12, ICMT, FUBP1, TIMM17B, WDR82, GLOD4, MPLKIP, RAN, UBLCP1, NUSAP1, PTAR1, POMK, DNAJC30, LYPLA2, MYCBP,
HAUS5, ANKLE1, DPY19L4, TRAF6, ZNF414, CIP2A, AFF1, MED20, RFC1, CHIC2, STN1, WASHC4, EPC2, MED9, RIC8B, TIMM10, NKAPL, CNOT3, CAB39, FBXO38, TCF25, PSPH, FAM120B, LGALSL, ACADSB,
RHBDD3, HIC2, UTP18, ZC3H6, PARP11, SETDB2, DCTN4, BRK1, MYSM1, LTO1, TBCE, CALR3, C1orf50, DDX28, AP5Z1, UBXN2B, RABL6, LSM5, PAIP2, AFF4, NOTCH2, PPP6C, NT5M, LIN9, GPBP1,
TRPM7, TXNL4B, ERMP1, C19orf25, SLC39A13, SLC9D1, UMPS, NSUN3, ZBTB34, TPRKB, MAT2A, MLEC, CERKL, CEP70, MCM4, CIAO2B, STOML2, CNOT11, KMT5C, POLE4, DOCK8, SUPT16H, MAU2, YKT6, CCDC124,
RHBDD1, BRPF3, RSU1, COA5, ADAM17, EXT1, TMEM208, RPP25L, ADNP, POLR3GL, DUSP8, DENND1B, CHDH, CCT4, ZNF592, MED18, ERAP1, PAPOLA, LRRC8B, FAM241B, KLF16, RPL34, KBTBD7, ZBP1, C18ORF21,
CPQ, TNFRSF11A, OPA1, SOS1, ZBTB45, BCCIP, AASDH, COPS7B, TMEM143, NCLN, TRIM41, UBE2K, TRIR, ANKRD12, ZNF358, NOP58, ZNF563, TOP3A, MTMR9, CTDP1, CYBC1, ATP9B, CDS1, RNF19B, ARK2N,
NABP1, HCST, NUMB, ZNF451, EXO1, MOSPD3, MAP2K5, NELFA, RBM5, DYNC1LI1, DOP1A, NRIP1, FIZ1, RAD17, SLC35A3, PIP4K2C, NRF1, ATP6V1H, SREK1IP1, RMI1, TAF1B, EEFSEC, NSUN5, PARD3B, DMXL1,
TACC3, NCOA3, PCGF1, SLX4IP, TMCO1, STX12, MRTFB, PTPN3, FSAF1, THUMPD3, DCP2, EMG1, CLPP, QRICH1, NPM1, KGD4, RNF214, PITHD1, LAMP1, DZIP3, MACROH2A1, WDR45B, TP53RK, NMNAT1, EEF2,
BRF1, MKS1, EXOSC3, IDI1, KBTBD2, PRELID1, FMNL1, PGGT1B, IGFBP4, WDR90, DNAJC28, ACTR1B, CCDC88B, PTPN23, CMTR1, SUPT3H, ORC6, GK5, TBC1D9B, CCND3, NNT, NRBP1, GSTO1, BAD, PSME2,
PPP1R12A, FHIP1B, THOC1, AFAP1, DDX11, KLHL11, MAP3K8, UBE2B, SRP68, SLC39A7, P2RX4, BCDIN3D, SNRNP35, ZNF213, WASHC5, RBM6, COX10, ZNF878, COPB1, PGP, POLR3D, ARMH3, BANP, USP33, ANKRD52,
CCNL1, HPF1, PPIG, HDLBP, CCDC90B, MTBP, DERA, RPL35A, SNAPC2, ACOT4, LRR1, DHX9, KIF1C, PACRGL, ADO, INTU, ZDHHC6, CDK19, POP4, HMBOX1, CNRIP1, NOP2, ADH5, FAM3A, DOLK,
MRTO4, HJURP, VAMP4, SIKE1, AKAP11, FLVCR1, PHF7, MBD5, MICU3, REXO4, GPN3, LXN, NTAQ1, SLC17A5, SPG11, PGK1, STK11IP, ZC3HAV1L, EAF1, NAA60, NTMT1, GEMIN7, DEGS1, P2RY2, CREBL2,
DUSP1, KLF7, ZNF397, RINT1, CCDC62, ZNF443, ANLN, ZNF655, THAP4, TCAIM, MOGS, TMEM39B, ZRANB2, TMEM11, RNASEH1, DDX27, ORC3, TFG, RCBTB1, MAP3K4, CHTF8, ZCCHC10, NAT8, YIPF4, NDUFA9,
IST1, EXTL2, TBCB, ZBTB40, SMC2, ZNF426, ZNF628, EIF3A, GTF3C3, TPRG1L, DHRS11, ZNF707, SH3YL1, MBD1, MAEA, SLC4A1AP, SMIM14, PEX7, RWDD3, SHLD2, CDC73, KLHL36, ECD, GPAM, SGCB,
TMEM101, AP2A2, MON1B, NPHP4, VCL, EXOSC7, WDR45, UBFD1, CXXC1, LARS1, WDFY4, FARSB, ZNF208, FOCAD, ZNF180, ACO1, C11orf58, ITGB1, PTPRA, AVEN, HEMK2, ADSL, CNBD2, DDX50, SPIDR,
SHARPIN, CCNL2, XPO4, CPEB2, ZBTB49, PTPRVP, SP100, JOSD1, INPP1, PIP4P1, WDR6, TXNRD2, BLMH, IL27, CEP250, METTL22, CCP110, MRPS5, RPS2, EXOC2, AGK, MIEF1, GGCT, SEC61G, PDIA3,
TRMU, NDUFB7, PPM1A, C19orf53, USP10, ELAPOR2, MOB1A, DAP, C19orf38, ZNF316, GIT2, RPL39, PLRG1, GLTP, MCOLN1, PPP1R3D, DTX3L, ANXA11, PPID, BTD, ERLIN1, PCMTD2, ACTR2, ILF2, POLR2J,
ATP6V1F, LZIC, LSM10, CAP1, MIMS1, YAE1, WASL, DEPDC7, TUFM, POP7, GRK4, AP3S2, DPH7, ENY2, ARMC10, SDHA, GPR19, CDCA8, ZFAND3, FASTK, MFN2, CYB5D2, NLK, SMARCA5, SMPD3,
TRMT44, JRK, MAN1A1, WDR12, PIMREG, EHD1, SLC35B2, GOPC, RTEL1, NANP, MTMR12, MED25, RBM39, ANAPC13, FARSA, KIF18A, CTNNB1, SERINC1, CTNNA3, CCDC71, PIGO, GTPBP4, SETD7, NIN, MBD2,
PDSS2, MRPS35, GTF2E1, ING5, TCEA1, ARHGAP10, NCAPD3, CAPN7, EEF1B2, NIP7, TYW3, USP31, OST4, NAXE, EIF2S3, TAPT1, NT5C3A, POLR3B, PIK3R1, NSA2, DENND1C, RNF4, CSF3R, AGO3, KLHDC1,
CTU1, COMMD3, HINFP, CNOT6, NIPSNAP3B, FMC1, OGFOD3, RNH1, PHOSPHO1, TEX14, SLTM, RFXAP, RIOK3, GNB1, NUP85, TIMM22, CDADC1, CANX, PTGS2, SMC3, RASA1, MMAB, SNRNP25, FYTTD1, DDX59,
FASTKD3, TIMM17A, PPWD1, MTRES1, ALDH3A2, SNHG6, NFX1, AP5M1, PIK3AP1, PIGX, POC1B, ERC1, ZDHHC21, ETFRF1, STRAP, GPR160, NSUN4, GLG1, ARCN1, HDHD5, INO80, TSFM, USP46, KHDC4, MAGOH,
YEATS2, AKIP1, CAB39L, PARP10, TRIM56, MPZ, TSN, ZCRB1, ZSCAN21, FAU, CSTF1, RAB6A, GTF3C1, SDHC, FOXJ2, ZNF518A, ZNF606, XPOT, SMOX, ZNF76, NFAT5, RRAGA, BBS10, UTP20, NDOR1,
UROS, POLR1H, PSMD2, COMMD4, TUBB4B, ATG12, NBR1, KLHL18, PCYT1A, TOR3A, MTF2, SRP19, LCLAT1, ITFG1, SUMO1, ING3, COX15, ERG28, METTL1, YPEL5, HPSE, CDKN1A, MTF1, ALKBH3, ALG14,
ROCK1, RAB5IF, SCARB1, AP1AR, HDHD2, CRTC2, ATP6AP2, ZNF839, TCHP, EIF3H, NDUFA6, GSTCD, RAB18, ALKBH5, CSRP1, MRPS18A, NDE1, HAUS2, HOOK1, BZW2, RPLP2, OSGEPL1, COX5B, RAP2B, RXYLT1,
NAA16, DNAAF9, VCPIP1, ERI2, SNRPE, CD47, RNPC3, GALNT10, DPP7, ASPH, WEE1, SNORD49B, CSTF2T, OCIAD1, CDCA7, AIRIM, CMPK2, CAMKMT, NUBP1, DRG1, ATG5, LDB1, MIGA1, PCTP, ZSWIM8,
XPO1, C5orf24

Gene list: FOXO3-22982991-MACROPHAGES-MOUSE
Study: PMID:22982991
